GALLAMINE TRIETHIODIDE
Homo sapiens, DGIdb

Targets (9):
- CHRM2 (cholinergic receptor muscarinic 2): modulator; GuideToPharmacology, TTD
- CHRNA1 (cholinergic receptor nicotinic alpha 1 subunit): blocker, inhibitor; ChEMBL, GuideToPharmacology
- CHRNA2 (cholinergic receptor nicotinic alpha 2 subunit): TEND, TdgClinicalTrial
- CHRNB1 (cholinergic receptor nicotinic beta 1 subunit): inhibitor; ChEMBL
- CHRND (cholinergic receptor nicotinic delta subunit): inhibitor; ChEMBL
- CHRNE (cholinergic receptor nicotinic epsilon subunit): inhibitor; ChEMBL
- CHRNG (cholinergic receptor nicotinic gamma subunit): inhibitor; ChEMBL
- EHMT2 (euchromatic histone lysine methyltransferase 2): DTC
- KDM4A (lysine demethylase 4A): DTC
